Organism: Homo sapiens
Source: ChEA3 tissue library, endocrine glands
Content: genes co-expressed with the factor in samples of this tissue

Co-expressed genes (300):
NPIPA1, ENGASE, BAHCC1, SNRNP70, TAF1C, INO80E, AKAP8L, CROCC, SH2B1, MIB2, MAPK8IP3, PICK1, PBX2, FGF17, ZMIZ2, TSPOAP1, HSF4, TMEM259, MATCAP1, AHSA2P, PNPLA7, WDR6, PILRB, NOXA1, D2HGDH,
SLC16A8, NUMA1, PLCH2, PCBP4, KAT2A, ATN1, RTEL1-TNFRSF6B, TNS2, ZNF692, RP5-966M1.6, ACAP3, PRPF40B, INPPL1, EML3, E4F1, MYO15B, MAN2A2, SH3GLB2, AP1G2, GPR17, CDK5RAP3, TUBGCP6, FAM193B, PPP6R2, ACIN1,
LENG8, MAN2C1, DTX3, ZNF513, GSDMD, CLASRP, PLA2G6, PARP10, PRR12, MTA1, LRCH4, HDAC7, KIFC2, MICALL2, MXD4, TAOK2, STAT6, MBD6, LMNTD2, HIP1R, AKAP17A, NRBP2, AC255361.1, ADAMTS10, DCST2,
TAF6L, TCIRG1, TSPYL2, LZTR1, RECQL5, CIC, SRRM2, MTMR9LP, POGZ, NFATC4, STK36, PPP1R12C, ZNF76, RING1, TLE5, VARS2, CLCN7, GIGYF1, PABPN1, ABTB1, NPIPB3, ACCS, AKT1, SUPT5H, TPCN1,
ACADVL, PAN2, TSC2, GSTM2, ABCA7, EFS, ARHGAP33, PRKRIP1, RBM6, SPATA20, MUC6, FHIP2B, RHOT2, RUSF1, CCNL2, SIX5, AC138969.4, ZNF512B, ZDHHC8, KLK3, THBS3, NISCH, DCAF8, ANO8, RP11-168A11.4,
AGAP3, NBEAL2, RAB11FIP3, UNK, ANAPC2, CPSF1, PIGQ, CACNA1I, MCF2L, HDAC10, RP11-206L10.2, NEURL4, IL17RC, ASMTL, GAK, MLXIPL, GGT7, MINK1, ALLC, GABBR1, ARVCF, DPY19L2, IFT140, PPP1R35, LAMA5,
FHIP1B, ZNF205, REG1A, TNK2, ZNF316, SLC12A4, ANKRD24, USP20, VWA5B2, CCDC183, RXRB, KLKB1, ACBD4, PRR14, ARAP1, RIMKLB, TMEM63A, RGL2, CNOT12, PKD1, MSL1, CABIN1, INS, LCAT, CPSF7,
FBXO44, SLC25A27, PPP2R5B, FBRS, COL22A1, PPP1R16A, VPS9D1, ABHD17A, PCGF3, SLC38A10, MLLT6, ATP13A1, PHF1, GBA2, UBA7, MAP3K6, CCDC188, NPPA, ERCC5, RHPN1, FAM157A, TBC1D3L, SLC35E2B, ABCA2, TBCD,
ZNF219, CELF3, CFAP44, AP000347.4, RGL3, DDX5, SRRT, TYK2, RNF31, PLVAP, SETD1B, ZBTB4, VPS39, GSE1, KLHL22, PLXNB2, CRNN, TAFAZZIN, EXD3, JAG2, GRK2, CLUHP3, DDX42, LSP1, TNFRSF14,
ATXN7L3, PHF2, NPIPB5, CHD5, FHOD1, GORASP1, VPS16, HEXD, OS9, KMT2D, RP4-669P10.19, ROBO4, CDK3, UBTF, INTS1, DUS1L, SHC2, CPLX3, REG1B, ADCY6, TBKBP1, IFT172, CSNK1G2, ADGRB1, MED25,
GOLGA2, ZNF768, BEGAIN, PXN, PJVK, INSRR, PLXNB1, KCNQ2, CTBP1, SUN1, ANO7L1, NCOR2, PHC1, FAAH, OGFR, TMEM255B, GOLGA6L9, APBB3, FBXL19, CALCOCO1, CBX7, MAPK15, PHLDB1, TEPSIN, CCDC57,
NEIL1, FAM156B, PKD1P6, CDK9, TRIM54, RGS5, USF2, TMEM198B, MAP3K11, HDAC6, PEX6, MEF2D, BRSK2, DENND4B, LRRC4B, STK25, SPEG, DLG4, DNAH1, SYNGAP1, ARFGAP1, HSD17B3, RSAD1, SPTBN5, CENPT

Transcription factor: SGSM2 (small G protein signaling modulator 2)
